Abrothrix andina: curated Gene Ontology annotations
Source: UniProt-GOA
Evidence codes: ISS sequence or structural similarity

mitochondrial inner membrane (cellular component, GO:0005743)
- MT-CYB (Cytochrome b): located in, ISS
